# GW830707A

Organism: Homo sapiens
Source: Probes & Drugs

Targets (55):
- AAK1 (AP2 associated kinase 1): inhibitor; biochemical pActivity 5.94
- ABL1 (ABL proto-oncogene 1, non-receptor tyrosine kinase): inhibitor; biochemical pActivity 7.04
- ABL2 (ABL proto-oncogene 2, non-receptor tyrosine kinase): inhibitor; biochemical pActivity 7.72
- ATM (ATM serine/threonine kinase): inhibitor; biochemical pActivity 8.32
- AURKA (aurora kinase A): inhibitor; biochemical pActivity 5.96
- AURKB (aurora kinase B): inhibitor; biochemical pActivity 6.0
- BCR (BCR activator of RhoGEF and GTPase): inhibitor; biochemical pActivity 7.58
- BTK (Bruton tyrosine kinase): inhibitor; biochemical pActivity 7.24
- CDC42BPA (CDC42 binding protein kinase alpha): inhibitor; biochemical pActivity 5.9
- CDC42BPB (CDC42 binding protein kinase beta): inhibitor; biochemical pActivity 6.9
- CDC42BPG (CDC42 binding protein kinase gamma): inhibitor; biochemical pActivity 7.39
- CDK7 (cyclin dependent kinase 7): inhibitor; biochemical pActivity 7.6
- CLK1 (CDC like kinase 1): inhibitor; biochemical pActivity 7.38
- CLK4 (CDC like kinase 4): inhibitor; biochemical pActivity 7.04
- CSNK2A1 (casein kinase 2 alpha 1): inhibitor; biochemical pActivity 5.7
- CSNK2A2 (casein kinase 2 alpha 2): inhibitor; biochemical pActivity 5.76
- CSNK2A3 (casein kinase 2 alpha 3): inhibitor; biochemical pActivity 5.7
- EPHA2 (EPH receptor A2): inhibitor; biochemical pActivity 7.35
- EPHA4 (EPH receptor A4): inhibitor; biochemical pActivity 7.58
- EPHA5 (EPH receptor A5): inhibitor; biochemical pActivity 7.66
- EPHB1 (EPH receptor B1): inhibitor; biochemical pActivity 7.51
- EPHB2 (EPH receptor B2): inhibitor; biochemical pActivity 7.91
- EPHB4 (EPH receptor B4): inhibitor; biochemical pActivity 8.2
- ERCC2 (ERCC excision repair 2, TFIIH core complex helicase subunit): inhibitor; biochemical pActivity 7.65
- FER (FER tyrosine kinase): inhibitor; biochemical pActivity 7.72
- GAK (cyclin G associated kinase): inhibitor; biochemical pActivity 7.53
- GSK3A (glycogen synthase kinase 3 alpha): inhibitor; biochemical pActivity 7.34
- GSK3B (glycogen synthase kinase 3 beta): inhibitor; biochemical pActivity 7.21
- LCK (LCK proto-oncogene, Src family tyrosine kinase): inhibitor; biochemical pActivity 6.1
- MELK (maternal embryonic leucine zipper kinase): inhibitor; biochemical pActivity 5.67
- MTOR (mechanistic target of rapamycin kinase): inhibitor; biochemical pActivity 7.65
- NUAK1 (NUAK family kinase 1): inhibitor; biochemical pActivity 5.82
- NUAK2 (NUAK family kinase 2): inhibitor; biochemical pActivity 5.9
- PAK4 (p21 (RAC1) activated kinase 4): inhibitor; biochemical pActivity 6.04
- PAK6 (p21 (RAC1) activated kinase 6): inhibitor; biochemical pActivity 5.86
- PKN1 (protein kinase N1): inhibitor; biochemical pActivity 6.32
- PKN3 (protein kinase N3): inhibitor; biochemical pActivity 5.94
- PRKAA1 (protein kinase AMP-activated catalytic subunit alpha 1): inhibitor; biochemical pActivity 7.29
- PRKACA (protein kinase cAMP-activated catalytic subunit alpha): inhibitor; biochemical pActivity 7.51
- PRKACB (protein kinase cAMP-activated catalytic subunit beta): inhibitor; biochemical pActivity 7.22
- PRKAG1 (protein kinase AMP-activated non-catalytic subunit gamma 1): inhibitor; biochemical pActivity 7.41
- PRKG1 (protein kinase cGMP-dependent 1): inhibitor; biochemical pActivity 8.48
- PRKX (protein kinase cAMP-dependent X-linked catalytic subunit): inhibitor; biochemical pActivity 6.87
- PTK2 (protein tyrosine kinase 2): inhibitor; biochemical pActivity 7.58
- PTK2B (protein tyrosine kinase 2 beta): inhibitor; biochemical pActivity 7.44
- RET (ret proto-oncogene): inhibitor; biochemical pActivity 7.04
- ROCK1 (Rho associated coiled-coil containing protein kinase 1): inhibitor; biochemical pActivity 7.85
- ROCK2 (Rho associated coiled-coil containing protein kinase 2): inhibitor; biochemical pActivity 7.77
- RPS6KA6 (ribosomal protein S6 kinase A6): inhibitor; biochemical pActivity 7.66
- RPS6KB1 (ribosomal protein S6 kinase B1): inhibitor; biochemical pActivity 5.94
- SIK2 (salt inducible kinase 2): inhibitor; biochemical pActivity 7.07
- SRC (SRC proto-oncogene, non-receptor tyrosine kinase): inhibitor; biochemical pActivity 7.41
- TNK1 (tyrosine kinase non receptor 1): inhibitor; biochemical pActivity 8.52
- TNK2 (tyrosine kinase non receptor 2): inhibitor; biochemical pActivity 7.87
- YES1 (YES proto-oncogene 1, Src family tyrosine kinase): inhibitor; biochemical pActivity 7.46
